choline-phosphate cytidylyltransferase activity
Arabidopsis thaliana, Gene Ontology annotations

Catalysis of the reaction: CTP + choline phosphate = diphosphate + CDP-choline.

Identifier: GO:0004105
Synonyms: CTP:choline-phosphate cytidylyltransferase activity
Parent terms: is a cytidylyltransferase activity
Aspect: molecular function
Evidence codes: EXP inferred from experiment; IBA biological aspect of ancestor; IEA electronic annotation; IMP mutant phenotype

Genes annotated directly (2):
- CCT1 (phosphorylcholine cytidylyltransferase): enables, IMP PMID:19667100; IEA; IBA
- CCT2 (phosphorylcholine cytidylyltransferase2): enables, EXP PMID:12461134; IMP PMID:19667100; IEA; IBA
